Organism: Mus musculus
Source: MSigDB 2026.2.Mm, Mammalian Phenotype Ontology

Members (22):
- Xpnpep1 (X-prolyl aminopeptidase (aminopeptidase P) 1, soluble)
- B9d2 (B9 protein domain 2)
- Nsun2 (NOL1/NOP2/Sun domain family member 2)
- Hoxb1 (homeobox B1)
- Actn4 (actinin alpha 4)
- Trappc9 (trafficking protein particle complex 9)
- Mybphl (myosin binding protein H-like)
- Tulp4 (TUB like protein 4)
- Sh3pxd2a (SH3 and PX domains 2A)
- H13 (histocompatibility 13)
- Dlx5 (distal-less homeobox 5)
- Psph (phosphoserine phosphatase)
- Zmynd11 (zinc finger, MYND domain containing 11)
- Syt1 (synaptotagmin I)
- Ssr2 (signal sequence receptor, beta)
- Npat (nuclear protein in the AT region)
- 4933434E20Rik
- Tbx1 (T-box 1)
- Cbx6 (chromobox 6)
- Pdzk1 (PDZ domain containing 1)
- Morc2a (microrchidia 2A)
- Hoxa2 (homeobox A2)

Gene list: MP_ABNORMAL_PHARYNGEAL_MUSCLE_MORPHOLOGY
any structural anomaly of any of the muscles of the pharynx, the inferior, middle and superior constrictors, salpingopharyngeus, and stylopharyngeus
Exact source: MP:0002253
